Organism: Mus musculus
Source: miEAA, GO Annotations indirect mature

microRNAs (15):
- mmu-miR-124-3p
- mmu-miR-124-5p
- mmu-miR-145a-5p
- mmu-miR-17-5p
- mmu-miR-185-5p
- mmu-miR-1943-5p
- mmu-miR-202-3p
- mmu-miR-202-5p
- mmu-miR-20a-5p
- mmu-miR-31-5p
- mmu-miR-343
- mmu-miR-3473a
- mmu-miR-3473c
- mmu-miR-712-5p
- mmu-miR-882

microRNA set: Harderian gland development (GO:0070384)
